Myotis dominicensis: curated Gene Ontology annotations
Source: UniProt-GOA
Evidence codes: ISS sequence or structural similarity

mitochondrial inner membrane (cellular component, GO:0005743)
- MT-CYB (Cytochrome b): located in, ISS
